GO term: hydrogen peroxide metabolic process
Species: Pseudomonas aeruginosa PAO1
Database: Gene Ontology annotations
Description: The chemical reactions and pathways involving hydrogen peroxide (H2O2), a potentially harmful byproduct of aerobic cellular respiration which can cause damage to DNA.
Identifier: GO:0042743
Synonyms: H2O2 metabolic process; hydrogen peroxide metabolism
Parent terms: is a reactive oxygen species metabolic process
Child terms with annotated genes: hydrogen peroxide catabolic process (6)
Aspect: biological process
Evidence codes: IBA biological aspect of ancestor

Genes annotated directly (1):
- ccpA: involved in, IBA

Further genes annotated to more specific terms (6):
- PA3529 (peroxidase)
- katA (catalase)
- katE (catalase HPII)
- PA0848 (alkyl hydroperoxide reductase)
- katB (catalase)
- ahpC (alkyl hydroperoxide reductase)
